Gene list: Psoas_Muscle
Species: Homo sapiens
Database: Harmonizome dataset Roadmap Epigenomics Cell and Tissue Gene Expression Profiles
Description: A powerful flexor of the thigh at the hip joint (psoas major) and a weak flexor of the trunk and lumbar spinal column (psoas minor). Psoas is derived from the Greek 'psoa', the plural meaning 'muscles of the loin'. It is a common site of infection manifesting as abscess (PSOAS ABSCESS). The psoas muscles and their fibers are also used frequently in experiments in muscle physiology. (Uber Anatomy Ontology, UBERON_0008450)
Set type: cell type or tissue
Association: gene-cell type or tissue associations by differential expression of gene across cell types and tissues
Measurement: gene expression by RNA-seq

High expression (1550):
CHMP1B PCNT NPLOC4 MYLK4 MYLK2 KCMF1 ZYG11B MKNK2 CIPC UBE3A HSPA1L LRRC47 KPNA1 AMFR ANKRD39 USP38 FAN1 UBR3 PYGM EGLN1 RPUSD4 FEM1A ECPAS ATP2A1 TMEM70
CA3 ZNF106 UCP3 ANKRD23 KEAP1 RYR1 RAD23A RNF10 ZRANB1 REXO4 BBS5 ALKBH5 HIF1AN STAC3 FAM220A TNNC2 TMOD4 AGL PSMD12 KPNA4 KLHL41 BRF2 GID4 RAF1 NAA50
COPS8 COA8 PRKAR2A ZC3H18-DT BCL2L13 CLTCL1 NEB STK40 NFE2L1 TSNAX TMEM38A RCC1L CALML6 MYOZ1 ILRUN CDC37L1 SETD3 PPP3CB USP47 VPS4A ABRAXAS2 BLOC1S2 CUL4A CLIP1 BIN1
PEX5 OPTN UTP11 PSMC1 PFKFB3 CUTC ZNF252P ERCC4 ARL8B NAA30 RGS9BP CCDC43 MAF1 FHL3 DHRS7 CUL3 PCMT1 UBE2D1 EPM2A PSME4 PPID FAM168B LPIN1 PHKA1 SH3GLB1
SRRD SMYD4 YBX3 THAP1 CUL1 USP28 RAB12 COX10 USP13 DCAF6 FBXO48 STIMATE-MUSTN1 OSBPL11 ZNF420 VPS37A CFAP46 MIOS MTMR8 PSMD14 NPEPPS UBE3B IFT70A SVIL ASNSD1 ADCY9
FEZ2 ADRM1 CMYA5 DDIT4L OTUD7B FXR2 KTN1 ASB8 RNF115 ZBTB43 LARP4 VPS72 GPATCH3 E2F6 EMC3 TMEM81 LSM10 PLAA MSH4 GYG1 CNTF DDX19A GPR179 USP19 COQ8A
SLAIN2 TPM3 USP14 PSMC6 PSMD3 PDHX NRDC PPP1R3D PSMC5 NPHP1 BRAP KPNA3 PSMD4 TRMT1L FXR1 TATDN1 SRP68 ENO3 DPH3 UBAP1 PINK1 SOD2 AFG3L2 ROCK2 PHTF2
TBX1 BPGM DHX37 PSMC4 UBE2D4 PSMA7 RABEP1 ALKBH8 PDE4DIP COA6 CCDC87 KANSL3 HIRIP3 JMJD6 HEXIM2 PNPLA8 SENP2 TOMM70 FBXL17 STARD7 NKIRAS1 UBL4A PPTC7 MAFG PPM1B
ZFAND5 UQCC1 ZNF879 C1orf21 RPP14 UBXN2A SUCLA2 CUL5 PPM1A EIF3J ACACB P2RX6 TIMM21 AKAP3 THAP5 KLHL8 MYL11 TRIM23 FYTTD1 DDI2 ELP3 CFAP61 TIMMDC1 ABLIM2 SIRT4
TXNL1 FAF1 SAR1B ZNF768 AMOTL1 PSMC2 TYW2 MAPKAPK3 KIAA0232 BLCAP DHX29 ZFP91 SLC4A1AP WWP1 EXOC3-AS1 POMP TMEM11 IRAK1 NEDD4 CUL2 PGM1 TMEM186 TAF13 RBM8A MYO18A
ACYP2 PDAP1 UNKL RIOX2 CENPBD1P ZNF174 ZNF419 LRRC20 DPH2 CIMIP2B TTC1 FOXK2 CCDC127 GCNA BTBD1 HINT3 KLHL21 BCCIP LINC02693 DHX16 SH3BP5L PELI3 SCN1B C19orf12 TBX15
TTC4 SPEG VDAC1 C19orf47 ZNF774 MIGA1 FBXO32 SPTB USO1 ZFP2 NGRN PABIR1 BAG3 TAPT1 AP4E1 TOX4 DNAJC28 SAMD8 FZD9 FASTKD5 TIMM29 SBNO1 GIN1 KCNJ11 PFKM
SLC25A46 CSDE1 PAFAH1B1 GNPAT GBE1 HSPA9 ZC2HC1C GPANK1 POLR2D UBFD1 RXRA ADSS1 LYRM2 KAT14 ZFP3 TRAPPC2B DVL1 PKIA PLCD4 STRADB FKBP5 OBSCN PDCL3 DCUN1D1 CLCN4
QRSL1 TPM2 ACSL1 CACNB1 NIPSNAP2 GRSF1 IMPA2 TTC33 CYB5R1 VPS33A GLRX BOD1 AIMP2 FAM53B APOOL RBBP5 AFF1 GOLGA4 SCRN3 YWHAG DNAJC2 BCDIN3D RTN4IP1 PLEKHM2 UBQLN1
CORO6 TMEM38B DCUN1D2 ZNF547 AK3 ZDHHC7 PSMA6 STRN3 CDV3 IFT54 TARS3 IL6R TADA2B ZNF622 SYPL2 ACTA1 CAP2 IPO7 BLTP3B SH3BGR ZSCAN29 ALPK3 LRRC2 AMPD3 LNPK
KLC2 CEP20 NDUFAF1 EIF4G1 ABCF1 HECTD1 MARCHF5 ARRDC1-AS1 WAPL CAB39 EEPD1 DCAF4L1 PPP2CB ZNF747 PTP4A2 ARMC12 TRMT6 EXOC8 PHKB MSS51 ELOC KCTD2 TMEM143 NNT LYRM7
MTRF1L SQSTM1 CEP104 UQCC4 TWNK CEP63 NANOS1 ERCC1 SAXO2 PPP2R3C CCDC121 GLRX2 PSMD8 TOGARAM2 DNAJA3 COPS5 RAD23B NGLY1 KIF1B LYSMD1 FAM20B FRMD3 EMC6 DEDD PFKFB1
TSSC4 SLC25A52 PITHD1 HEXIM1 DDN LARGE1 ZNF502 UBE4B ZNF583 ZFAT FBXO45 ZCWPW2 NUDT19 PPP1R42 DUSP3 ETFBKMT CAPS2 PCBD2 CCDC126 RAB5IF CDNF ZFYVE9 GKAP1 DEPTOR NSFL1C
PRKRA CERT1 COPS2 SNRNP27 LSMEM1 NCKAP1 P2RY2 MRM1 TFIP11 RNF14 ATP2A2 FEM1B ANKRD40 BRMS1 TBC1D4 PHKG1 ZNF181 SNRNP48 POLR3F RNF123 HADHA ZNF32 ZBED1 PRKN SAMM50
STK11 DRC10 PPM1L CPEB3 USP54 BCL6 ZC3H10 TMOD1 P4HA1 TRIM68 LTAP1 FAM174A PROB1 ARMH3 RWDD2B RMND5B RHEB LINC01560 SNX21 RAPSN RWDD4 GABRR2 LCA5L ZNF790 PSMB6
PRKAB2 FOXO3 RMND5A PSMB5 TRIM54 DNAJC21 ZNF641 PSMC3 ZNF41 COPS4 MTRES1 KLHDC10 AKR1C2 HCFC2 POLR3D THAP11 SNX19 RRP15 DNTTIP2 WNT9A FKBP3 SYNPO2 ALDOA SRXN1 RETREG1
PSMD2 GSPT1 PSMD11 CAND2 TSR1 CD99L2 TTI2 MAP2K6 EPS15L1 PCYT1A AP3S2 COG2 SYNC KHDRBS3 MACROD1 PCGF6 ANKRD33B C4orf36 UBXN6 ARIH2 UBAC1 MTG2 AKR1C1 HBS1L DNAJC7
SIK2 FAM204A SYS1 NOL10 POLG AGO2 POLRMT PPP1CB SOCS7 PHAF1 ZNF302 TAF7 IPO13 PPP6C FBXO31 RSAD1 SCYL3 SETD7 SIRAL1 UEVLD MROH7 NMNAT1 SLC25A38 SLC29A2 RBM17
ATOSA POP4 OGFOD1 CD2BP2 MAP2K3 SLC19A2 RNASEH1 RAB21 ZNF770 HADHB METTL22 FNDC5 PCM1 ECSIT GTPBP8 MAST2 DNAJB4 DCAF5 ANK1 POLR2J PHYH RRP12 AK1 CATSPER3 WBP4
COLQ ZNF485 ATG4D NEK4 TOMM40L TSFM RGP1 UBE2F FLII GFM1 PREB RUNDC1 TLK2 TTLL11 LRRFIP2 NDRG2 PDRG1 VAPB FAM185A HSPA2 ETF1 ZNF658 MRM3 PLIN2 ANKRD35
KIF16B GLRX3 DLEU1 CEBPG USP32 SYNPO VDAC2 GTF2A1 APPL1 ZNF438 CASTOR2 HK1 ASB16 STAU2 SYNM DYM CHRNB1 TRIP10 SIRT2 DNAJC27 DLAT NOM1 CAVIN4 ZNF17 SESN1
CFL2 LLPH ZNF568 ST3GAL3 FYCO1 PPP1R3F CYB561D1 FAM78B TACC2 PSMD7 COASY DNAJB6 ANKRD26 ZNF283 FKBPL POLR3E MTF1 ZNF592 ZBED8L CRKL TEFM PGBD4 NRBP1 TOR1AIP2 NKX3-1
DENND2C ATG4A ACTN2 GHITM POLE3 KLC1 ATAD1 NDUFS2 NEK10 ESRRA UBE2W TRIP11 ZKSCAN5 PDK4 DNAL1 ZBTB6 NDUFAF4 MTIF2 FUNDC2 UBE2H GPR157 ISCA1 BMS1 ZSCAN21 ACO2
FAM219A DOHH DUSP28 FHL1 KIF1C STRN UBE2M FBXO10 PDSS2 FASTKD2 ZRSR2P1 CRNKL1 RRS1 TCEANC2 UFSP1 SNX27 CSRNP2 CTDNEP1 SLC22A5 C15orf61 CHUK UBE2D3 CCDC32 OTUD4 SENP5
PHF20 COX15 PIGX PTPN11 GPATCH4 CCDC117 PSMD13 TRIM41 ANKRD34A NFKBIB MAPK9 NDUFB5 TAF3 UBXN1 NAPG UBQLN4 NINJ2 RRAGD MON1A MYO18B RAD9B MDH2 DNAJA4 VPS26C GOLGA1
ZNF646 TMEM203 TMEM52 RWDD1 CDC26 MLX GTF2IRD1 EHBP1L1 WDR53 RB1CC1 PADI2 ST13 LMBRD2 UCK1 CTR9 VPS50 RFESD ABCF3 DIS3L ACADM CCDC110 GAMT RRAD RABL3 RAPGEF1
TUSC2 NDUFB9 RRM2B RTCA MAIP1 SOCS4 COA7 NXPE3 CACYBP THBD DPP9 MTPAP TGFB3 ANKRD46 GPAT3 TUBA8 SZRD1 RPAP2 PPP3CC MYOM1 RAP1A ABCD1 MRM2 MMAA SLC25A11
TBK1 MFSD11 CNST CYB5D1 MYOM2 EIF4E3 ZC3H8 NEXN PLEKHA1 DDX59 IDE HAGH SNTA1 FSD1L CLCNKA NEK11 MTMR10 SMIM12 SMIM13 CNEP1R1 TIMM44 NRG4 FITM1 PEX2 BPNT2
SPEF1 CPSF2 SMIM20 RNF146 CCDC89 CGRRF1 CIAO2B FOXO4 GCC1 LMLN BABAM1 SLC47A1 PARG HELQ MUSTN1 C8orf76 MAMSTR HCCS UQCC6 MCM3AP KIF13A BCL7B UACA MAP1LC3B2 GON7
COBL ABITRAM RIC8B MTERF1 STK25 SETD6 PNO1 PURB SBDS GMEB1 ELMOD3 SPART TCP1 ALAS1 NEIL2 ATE1 MFN2 VCP USP25 PLEKHF1 FAM8A1 DLD CMSS1 FAM114A2 MAP2K1
ADPRH MAPDA THAP2 ATP5PF SLC25A20 SPDYA ZNF30 BECN1 MUL1 OTUD6B KBTBD2 BORCS6 CFLAR SCX MTRR MAPKAPK2 AHSA1 LRRC39 BAG1 USP2 NT5C3A STBD1 HTATIP2 MED7 ZNF546
PIH1D2 PEX12 FAM47E SAMD13 AKAP1 ZNF672 CDADC1 HS6ST1 COQ7 DPP8 PSMA3 ZNF383 MID2 ZNF569 ELOA SHISA4 PRDM4 DDX23 ANKUB1 CLIP4 TMEM9B GLUL SLC9A2 DCAF8 PHC2
PACSIN3 MT1X TERF2 NOP14 CKMT2 ARMC1 TIMM17A ZW10 OGDH CAPN3 CRYAB FERRY3 ABCC5 POLR3GL EIF2B4 ZNF25 C10orf88 ZBTB44 ZNG1B SYNPO2L TCAP EML6 EIF2S1 SLC25A14 TNNC1
TTL CAMSAP1 ETFDH CIROZ DNAJB2 TRIM16L C6orf47 NDUFS1 PSMD6 TTF1 LDB3 ARRDC2 MAPK12 KLHDC3 ADPRHL1 PARD3 PSMA5 AFAP1L1 ZHX1-C8orf76 SPATA24 SCNM1 METTL6 MACO1 ZNF252P-AS1 C12orf43
SMIM11 NDUFB10 H1-0 CILP CACUL1 NQO2 OSBPL6 ATP23 ARK2N RIBC1 NFIL3 COQ10A YME1L1 TWF2 CDC40 VPS37C H4C8 NEURL4 BRMS1L ZNF696 BEND7 KCNC4 DYNLL2 MMADHC SLC25A4
TXNL4B ARPIN-AP3S2 SOS2 KLHL31 PRADC1 CCZ1B OXR1 DNAAF8 UBOX5 WDR4 MLYCD B4GALT5 MTMR6 TPRKB DNAJC16 PPP1R3B LACTB HTATSF1 SLC2A5 TSEN2 IMMT IDH3A C3orf18 ZBED8 GPD1L
COQ5 SNX15 ATPAF1 IRGQ EIF2B5 VDAC3 ZNF576 RPP25L SNAPIN FYRD1 EEF1A2 USP24 NR1H2 ZNF563 GUCD1 FLACC1 LRRC23 BBS4 MRFAP1 KLHL18 VTI1B FZD4 EIF1AX TBC1D15 WTAP
TIMM22 CPEB4 SPIRE1 ARID5B AGPAT3 TIGD7 VCPIP1 RIOK2 PKD1L1 C6orf120 AARSD1 PACRGL IFT70B ZNF585A RALBP1 ALKBH1 TMEM242 XIAP SPAG9 SAMD4A MTHFSD DEXI ZNF565 PSMA1 USP39
ACBD5 ICMT SNAPC5 SLC2A4 LIG4 FABP3 CCDC47 CCDC62 TMEM63C BLOC1S5 LIN54 SLC25A42 SLIRP-OT1 ZNF543 PAFAH2 MAPRE3 RNF144B ZNF527 TRIAP1 MPHOSPH10 UBE2L3 PPFIA4 ACOT13 ZNF347 MKLN1
EID2B MRS2 RIOK1 FBXW10 SAP30L MYPOP PAIP1 TDRD3 TNIP2 ABCB6 THAP9 IARS2 CHCHD3 PEX26 ADCK2 UBE3C STIM1 FAM151B LRIF1 YIPF1 SERPINC1 C16orf46 SCN3B CLPX FAM217B
AMIGO1 RRP8 IQUB PPARA MLH3 NUDCD3 ARL5A BNIP3 CHMP4B GCLM KDM1B CHCHD4 DNASE1L1 DYNC1LI1 ADO GMPR EBAG9 MORN1 CS JRKL SNX13 DYSF KIAA0513 SIX4 KATNA1
PRKACA FBXO38 MIMS1 YKT6 KCTD18 KBTBD8 FECH MLXIP URB1-DT POPDC2 TTC13 RAD1 CLUH ATPSCKMT FOXO1 IDH2 SFMBT1 ZBTB47 TMEM182 DNAJC11 MYLK3 USP7 GRPEL1 CEP19 UFD1
LOH12CR2 HARS2 PGAM5 ZMAT2 DRG1 HAPSTR1 FAABTP MAP7D1 FBXO30 RAB10 BKGD VTA1 ZNF843 AFG1L EIF2B3 SLC49A4 MROH8 KRABD2 TRMT10C PANK2 SDHAF2 ZSCAN20 MITF ZNF570 RNF32-DT
UBE2V2 BRPF3 LRRC66 GGPS1 TEX12 TSG101 RBM20 COXFA4 MAN2A2 CEP350 ADCY2 MIR29B2CHG TANGO6 UPF2 PABPC4 CDPF1 GPD1 SORBS1 MTFR1L RBM38 UBIAD1 GOLGA5 MLF1 METTL13 ENDOV
TMEM140 FITM2 TCP10L C2orf68 PPP1R12B DYNLT2 ZBTB18 INCA1 IMP4 ZCCHC24 KIF9 CYCS UQCRFS1 TMEM184C DUSP19 RC3H1 EPDR1 KDM7A PDLIM5 TUBA4A PIWIL2 ZCCHC4 HARBI1 STRIP2 NIPSNAP3B
LGR5 GRK4 PRCC SLF2 S100A1 PCGF1 BTRC ZDHHC4 YIPF4 COPS3 CFAP184 ZNF680 USP53 GSR RORA FXYD1 MIPEP PEBP4 C2CD2L RNF20 G0S2 EIF5B LSG1 METAP1D ENSA
NDUFA6 STX4 CISD1 CCDC13 THAP4 RBM18 MAFK PPP2R3B TSSK6 H2BC21 SDHC AIRIM ZNF772 SLC38A4 RXYLT1 TCEA3 DSTYK ADSL F8 IK NRG2 ZNF566 YAF2 ACADSB MTMR14
MAP1LC3B RAMAC MYH7B NDUFA5 COX5A SSPN ZNF343 DNAJC24 RAD21-AS1 IBA57 SNN MFAP3 CCDC137 MOCS3 FAM209A PRKG1 SHLD1 ECHDC3 LONRF1 RTL6 OBSCN-AS1 WDR31 SLC25A12 SLC25A19 USF3
C19orf44 NTMT1 CLEC16A B4GALNT1 ZNF200 HDAC4 NDUFV2 SKP1 KPNA6 POMGNT2 GDE1 ZC3HC1 FILIP1 MFF FBXO34 MEMO1 BBS12 SSU72 MOB4 SPATA2 CDC34 TBC1D1 TRIP12 SSH2 DDX1
ZNF425 ANKRD28 DAXX SLC25A30 MAPT TEX2 PLPBP PANK4 ABCF2 MED10 SLC35E4 COMMD9 C1orf198 TSC22D3 RNF121 SECISBP2 ATF4 ANKRD27 CSKMT SNAP29 ALKBH3 RNF6 ZBTB41 SIRT5 DHX32
WHAMM TFB2M SLC25A34 ACHE MAP3K14 PEX6 FBXO42 CFAP53 PCBP1 LONRF3 CYREN SHOC2 GTPBP4 FLCN LIAT1 PDHA1 UQCR11 MAP3K10 ZSWIM9 PIK3CB TMED5 ZNF71 TAX1BP1 SLC25A18 RNF157
KIAA0408 MEF2C CALCOCO2 DNAJA2 KLHL29 B3GALNT2 ABTB2 PFN4 NAA35 PELO TESK1 FAM199X CD36 ACTR1A MOB3C RAB3GAP1 UGP2 HEY1 IBTK AMN1 PHF7 SDHB SPRTN POLR2F SPRYD4
SYNJ1 ZNF287 RANBP9 MTNAP1 RHOB ADAMTS17 SELENOW RBM48 KARS1 PM20D2 FGD4 ZNF197 ABCC9 GTPBP10 HOMER1 TRIM7 CTNS OSGEPL1 NME6 TOMM22 ZNF530 C1orf52 ATP6V1E1 LTN1 OSBPL1A
ATG9A EDEM3 OPA1 NDUFAF5 TRMT2B ZNF7 GOT1 ALPK2 UBE2J2 C6orf89 KIAA1217 KANSL1L MTERF2 EEF2K NOL3 RNF8 NFU1 PCMTD1 NHLRC1 NDUFAF6 TMEM245 CCDC174 HIPK3 MYORG AKTIP
IFRD2 GTF3C6 ZPR1 ZNF267 PREP NKAP DPF3 ZMAT5 SMCR8 NT5M GRB10 COL28A1 SORT1 THUMPD3 POMT2 MTRF1 PANX1 NAA25 FBXW5 DCAF1 AKR1C3 FPGT-TNNI3K FAM120B ST3GAL1 NDUFA8
GRIK1-AS2 IRAK2 SLC6A6 SENP3 UBE2G1 THRB PIGP PRPF4 ZMPSTE24 BOLA1 GOT2 ARMC8 MSANTD4 NDUFC2-KCTD14 SLC35A4 ZNF34 H1-2 WDR20 PIGH SURF6 LSM1 AGTRAP CREM SLCO5A1 PDE4D
THAP3 RPAP1 OARD1 SMUG1 ITIH4 AURKAIP1 EMC4 CFAP263 POLK SLC30A6 AIFM2 SOD1 BORCS5 SPAST INPP5A ZNF599 UBE2D2 NEURL1 ENY2 NDUFC1 APIP ZNF324B DMGDH SH2D6 WIPI1

Low expression (939):
COX6A1P2, SPIN1, DAP, PPIB, RAB8A, EEF1A1, RHBDL1, TMED3, ARF3, BTG3, SLC25A5, LDAH, NMRAL1, UNC119, SLC25A6, TOP6BL, ARPC5, RSPH14, LASP1, DNAH14, TKT, NIPSNAP1, CNPY3, FKBP11, TMEM9,
OXCT2, SLC25A22, MTHFD1L, TMSB10, WDR54, WASF2, PRR5, SHISA5, MPV17, HMGN1, PRPS2, MYL6, EDARADD, F2RL2, DRC2, LY6E, ZDHHC13, TPM4, TMEM128, COX6A1, PRR5-ARHGAP8, PTPRA, P2RX4, PIGB, CLTRN,
PFKL, WHRN, CDK3, ACTG1, YWHAQ, SHTN1, ARHGAP8, EFHD2, C17orf107, RAC3, PABPC1, KLHL42, ARF5, CERS5, IFT52, FCHSD1, HPX, ACTN1, NSMF, FLOT2, WWC1, GNB1, ADAR, NUDT16L1, NRTN,
FNDC11, SERP1, QPCTL, IP6K2, EBP, ACAT2, PTBP1, ERF, TLNRD1, ERICH6, AIG1, MGAT5, CORO1B, RAB36, PPIH, ALDOC, SPAG16, SMARCB1, NOL4L, H2BC9, MC1R, MOV10, MUC12, WDR11, H2BC26,
PGRMC1, ACTB, TUBA1A, CARHSP1, YWHAZ, POLR2G, CDT1, SS18, PRKAR1B, CALR, KHDC1, EXPH5, ENO1, PPT1, FHAD1, PIP5KL1, DDX39B, ERGIC3, SSR4, ATP6V1G2-DDX39B, SLC2A1, MORN3, TMEM50A, CDK5RAP3, PGLS,
ALDH18A1, GPR143, EBPL, SQLE, PGAP3, KYAT3, CLSTN3, SREBF1, SLC12A9, PAPSS1, NECAP2, CARMIL1, TMEM123, RTN4R, PRXL2B, ATP6AP2, H3-3B, MBTPS1, TYMS, CPNE7, PGM2, BNIP3L, CTNNB1, MTMR4, ARL6IP1,
CD101, PLD2, MYD88, GABBR1, SRSF9, TRIM59, NFKBID, SEC61B, RBM3, WDR6, TFR2, HIF1A, SIPA1L1, RIBC2, TYMSOS, LRRC1, RIPK2, ALB, MSTO1, PABIR2, MYEF2, NTN5, COTL1, PCYOX1L, CNN2,
FRMD5, PAN3, SH3BGRL, STARD4, CCNP, RASSF7, GMPR2, AMPD2, SLC23A2, GATC, NRM, SSR2, ALCAM, PRMT6, SPIRE2, TTC34, PTK7, IKBKE, ERP29, MAPK15, ELAPOR1, IFI27L2, CLIC1, SEMA4B, CNDP2,
GRAMD2A, ELOVL5, PRKCZ, GNAI2, ZNF837, TPGS2, CDC42SE1, LMTK3, MBOAT2, PDIA3, BDNF, RAB33A, TTC39C, SPTAN1, SRI, SNRPA, CFL1, SACK1H, MAP3K13, RUSF1, PAWR, BCKDHB, LYN, DIAPH3, CYP51A1,
FBXO41, ZNF562, LPCAT1, NRG1, F2RL1, UNC45A, CAP1, SCRN1, MESD, TMEM107, CERS2, FAM167A, GRK3, ACTN4, CMIP, CNIH2, CLEC2D, IFNGR2, SNHG32, PRSS27, CFAP20, NHERF1, GUSB, ANKDD1A, CXADR,
BCL11A, GALNT7, CMTM3, FBXO27, SGSM2, ABRACL, PRPSAP2, DNAJB1, E2F7, HMGN2, SLC25A39, G6PD, PAQR8, CCDC120, TRAF4, LDLR, TTC7A, ETNK1, PXYLP1, GMIP, ASGR1, FBXW8, NAIP, SRSF7, PIK3CD,
HNRNPA1L2, MOXD1, GP5, NRAS, POGK, BCAS4, AP1G2, RAP1GAP, TFAP2E, DCAKD, SND1, LPAR2, NUCB1, MMD, MBIP, H2AC8, BEX2, PCNX2, CALM2, PRKD2, CELSR1, PTMA, RCC2, BEX3, NCCRP1,
LRRD1, RDH11, DLG3, WNT3, GNAI3, XXYLT1, TWF1, SLC45A3, GPSM1, TCEAL8, TP73, GLMP, CAMKK2, COMMD6, ASPHD1, CHST11, ATP6AP1, C17orf67, TMEM14A, KCTD17, RUMY3, MSMO1, CMTM6, HDAC1, P3H1,
ANKRD13D, GDI1, COL9A2, ETV2, B4GALNT4, PHGDH, MBOAT7, C2CD5, SRC, H2AC25, LMNTD2, PKD2, SRGAP2, WBP1, ITM2C, DCAF16, DDOST, PLXNB2, PCSK1N, PTPN9, FLNB, EPS8L2, LRRC3, METTL27, FAM90A1,
TGIF2, LDOC1, CDC25B, UBQLNL, SLC24A1, RAB11FIP4, SPIN4, NUDT5, MCRS1, ABR, S1PR2, VAV2, CPNE1, RBM14-RBM4, GNB5, SUMO2, RNF145, SLC25A29, CDK6, PLEKHA5, LPCAT4, INSIG1, PDIA4, TRIM46, DLX4,
LARGE2, SLC7A1, OCIAD2, YDJC, ADM2, U2AF2, CCDC78, FIBCD1, DUT, DHRS1, CTAGE8, ZNF483, EZR, REC8, GANAB, HNRNPA1, MZT2A, AGRN, CFAP20DC, BIK, SLC44A3, LAMP3, ZFP69, KDELR1, TESMIN,
PLEKHG2, ARHGEF2, FAM107B, TMOD3, PCGF3, SINHCAF, SYCE2, MROH6, OGDHL, APBA2, MDK, E2F5, VAT1, PYY, PBX4, HNRNPC, AP3S1, JUND, TCF25, FLNA, TMEM243, DRC12, ZNF544, JHY, HSD17B14,
SUMF2, TMEM87B, ANKRD18A, MYBL2, FUBP3, FBN2, SAPCD1, SRSF6, CLSTN1, TVP23C-CDRT4, CEP15, SLC4A8, NUDT11, IFT122, GNB3, SLC38A5, BCR, SFXN2, ATP8B2, CNTROB, FBXO44, ARFIP2, CUTA, PLPP5, TEX9,
ASMTL, ADAM12, NONO, TMEM18, TTYH3, IFT25, MCUB, ACBD6, GOLGA8B, MYRF, NINL, FN3KRP, STIM2, ORAI2, TRIM11, SLC39A10, TTLL9, BASP1, BBLN, PARP4, CDCA7L, ACIN1, EXT2, TLE3, WDR76,
ADD3, ZNF300, RELL2, GPR137B, TRIM14, NHSL1, IMPDH1, NAB1, KCNAB3, SCD, RFX2, CDH24, KIF18B, KCTD15, RCE1, OSBPL7, SIN3A, HERPUD2, ARL13B, NCKAP5, NPC2, TMEM35B, CIT, GPR68, RNPEP,
IGSF8, CENPT, PRKCSH, SH3BGRL3, AGER, TFAP2A, SLC35D2, NRSN2, PEF1, PCED1B, XPC, DELE1, CNTRL, PDZD7, HMGB2, PLXNA3, PCLAF, STX6, PPIP5K2, FNDC3A, CHD3, XPO6, LMF1, CHKB, RASA2,
MYH10, PIK3C2A, RUMY4, RYBP, RANGRF, ACOT7, TMSB4X, PABPC1L, ERG28, LIG1, RMI2, CERS4, CTPS2, STXBP2, STARD5, LITAF, PECR, B3GNT2, BMAL2, PGD, RACK1, IRF3, CDHR1, RAB2B, TRIM5,
NUDT10, ENOSF1, SLBP, SEC23B, HELLS, CLTA, KDM5B, CYFIP1, IDH3G, NT5C3B, RAB5C, DOK4, SFPQ, GSS, EMP3, WNK4, SHPK, HHAT, TMEM91, MAP3K11, UBE2L6, GSDMB, AP1S3, MAP9, SPAG5,
EML4, FAM169A, RAB3B, NTNG2, PLCXD1, SREBF2, CCNA2, M1AP, KRT18, PCED1A, AK8, ARHGEF5, BEX4, MYADM, FMR1, SLC67A1, AURKB, USP43, C2orf81, GOLPH3, SPMIP8, CDR2, SLC41A2, ADPGK, LRFN1,
FSCN1, LIMD2, RBMX, VIM, GMDS, FXYD5, MANBA, ABAT, TICRR, SEPTIN2, RBM15B, SLC25A43, SH3KBP1, EIF2AK2, PANX2, TRPC1, STAP2, NME4, CLK2, NEK6, SEPTIN8, B3GNT7, KMT5C, CTNND1, KIF22,
UNC93B1, ENOPH1, LRRCC1, IL17RA, IGSF9, CORO7, IFT80, CFAP68, MTA1, PYGB, C19orf48P, CDH2, TBC1D32, TAGLN2, SLC16A13, NBEAL1, STMN3, PGAP2, INTS6L, DOK1, PLD3, TRAPPC1, NLRP2, APRT, ZMYM3,
ZNF681, TMPO, GLOD4, ZYG11A, SRSF5, FAM111B, ARL16, RABGAP1L, TSPAN14, NXPH4, H2AC7, CKLF, MKI67, FAM171A2, AKR1A1, ADNP2, CHRM4, RAB43, CDC42BPG, RNF26, CCDC74A, EFHC2, INTS3, ATL1, GALNT5,
DPYSL2, PRKCD, CD47, CDRT4, QTRT1, NSMCE1, APP, SPATA2L, SLC12A7, SOWAHD, AGPAT4, GLB1, CMTM7, STMN1, TLCD3A, PRCP, LIN7C, ZNF726, NOTCH2, PHACTR1, TEKT3, CD81, AKNA, HACD3, PLXNB1,
PCLO, EPN3, NDC80, THG1L, CILP2, PCK2, EPPK1, FBL, TEKT2, HAGHL, BEGAIN, FOXM1, DDX17, SLCO4C1, HACD2, LAG3, KIFC2, TNFRSF10D, PNP, EHD4, DYNLL1, ITM2B, MTA3, H3C4, STK35,
IRF2BPL, ELOVL6, DHCR7, KCTD13, HPRT1, PLK4, SHANK2, PSPC1, PRKX, KATNAL2, DGKA, ZNF329, CSTPP1, GIPR, CIMIP5, FYN, BICD1, PRRC2C, DDB2, CACNB3, PLSCR3, HPSE, KHDRBS1, H4C5, DDX5,
AMZ1, AGBL5, TRIP6, ARHGEF35, TRAM1, FSIP2, FBXL2, LPIN2, SLC1A5, SORBS3, DEGS1, DUSP12, ASNS, RHPN2, RAB39B, VGLL4, COMMD4, SLC22A15, IQGAP3, PRTFDC1, TBL1XR1, CA12, CEP72, ARSD, PTBP3,
AMT, ACLY, MZT2B, SLC30A7, FBXL12, SIGMAR1, EIF4A1, SOX4, ALG13, MEA1, CCNJL, CYFIP2, APOBEC3C, MAK, ERMAP, RBM4, EFHC1, NEIL3, MIF, WNK3, MANF, AGBL2, MEI1, PARP8, APMAP,
COX6B2, TONSL, YEATS2, SRSF2, KNDC1, UBE2J1, KIF20A, ARMCX5, NEK2, STX5, ANKRD36, NUP62CL, FCHO1, CBX5, FDPS, FAM156A, MAGOHB, ZFPM1, CMTM1, POGZ, PCBP3, SMPDL3B, GOLGA8A, LRRC75B, CDC14B,
SLC2A3, TOX, ZC3HAV1L, MND1, MSN, SLC18B1, NISCH, SEZ6L2, NCOA6, CNOT9, HSP90B1, SEPTIN6, DLL3, ARHGEF19, PRSS12, CORO2A, PTPN13, APOBEC3F, SCLT1, SHROOM3, TMEM217, TAF9B, MYDGF, CLIP2, TBCD,
RAB3D, GPR173, KIF4A, PDK3, GRIN2D, ADORA2B, TAF7L, TMEM260, CASP2, LDB1, ADGRL1, SMARCD2, CYP27B1, PRR3, ERCC6L, MAP7, PLPP2, POLE, SLC30A1, GNG10, UBE2C, PITPNM1, C2CD2, VWA5A, DLGAP5,
SPINDOC, F2R, TALDO1, CCND2, MMP23B, DAPK1, GEN1, GMCL1, NCSTN, ADAMTS3, SLC22A17, ZNF732, MAML2, SHC1, LIPA, PSD3, SLC75A1, SLC35F2, CEMIP, SLC29A3, PIM1, PRPSAP1, HAP1, CAD, TRIQK,
RHNO1, TIMP1, DNAJC25-GNG10, ACER3, SPTBN2, CALM3, RBBP8, ATF2, SPAG1, LRRC8D, AP2A2, GRAMD1C, CALML4, FSD1, PTPRF, NXT1, FASN, EDF1, ESPN, BCAP31, PABPC3, CAMSAP3, AP2B1, CYBC1, MPZL1,
CRACD, SLC44A1, ZNF738, HOOK1, ASL, LYPD3, VPS41, MACC1, DEPDC1B, MYO6, SDC1, EVL, C20orf96, RNASET2
